Organism: Xenopus tropicalis
Source: Gene Ontology annotations
Aspect: biological process
Evidence codes: IBA biological aspect of ancestor; IEA electronic annotation; ISS sequence or structural similarity

Genes annotated directly (2):
- foxd1 (forkhead box D1): acts upstream of or within, ISS
- hesx1 (HESX homeobox 1): acts upstream of or within, IEA; ISS

Genes annotated directly: involved in, IBA (4):
- neurog2 (neurogenin 2)
- pax6l (paired box 6 like)
- draxin (dorsal inhibitory axon guidance protein)
- pax6 (paired box 6)

Further genes annotated to more specific terms (18):
akna, sall4, dct, tacc1, sall3, sall1, plxna4, lhx8, mettl14, foxb1, cep120, tacc3, lhx6, tbr1, ndnf, tacc2, agtpbp1, btbd3

GO term: forebrain development
The process whose specific outcome is the progression of the forebrain over time, from its formation to the mature structure. The forebrain is the anterior of the three primary divisions of the developing chordate brain or the corresponding part of the adult brain (in vertebrates, includes especially the cerebral hemispheres, the thalamus, and the hypothalamus and especially in higher vertebrates is the main control center for sensory and associative information processing, visceral functions, and voluntary motor functions).
Identifier: GO:0030900
Synonyms: prosencephalon development
Parent terms: is a animal gross anatomical part developmental process; part of brain development
Child terms with annotated genes: diencephalon development (3); telencephalon development (10); limbic system development (2); cell proliferation in forebrain (3); forebrain generation of neurons (6); forebrain cell migration (1)
